Compound: PD183275
Species: Homo sapiens
Database: Probes & Drugs

Targets (4):
- ADORA1 (adenosine A1 receptor): cellular pActivity 6.0
- ADORA2A (adenosine A2a receptor): cellular pActivity 7.07
- ADORA2B (adenosine A2b receptor): cellular pActivity 5.29
- ADORA3 (adenosine A3 receptor): cellular pActivity 5.5
